# Severe combined immunodeficiency due to adenosine deaminase deficiency

Organism: Homo sapiens
Source: DisGeNET, all sources
Class: Disease or Syndrome

Score 0.3 or more (1):
- ADA (adenosine deaminase)

Score 0.1 to 0.3 (1):
PKIG

Score below 0.1, mostly text-mined (22):
CD34, PAEP, DPP4, FUT1, IL2RG, TLR2, ADCP1, ADK, ADSL, CALCA, ENTPD1, IL3, IL7, ITPA, JAK3, PNP, NT5E, RAG1, UROD, NT5C2, DCLRE1C, LINC02605

UMLS: C0392607
